GO term: deUFMylase activity
Species: Rattus norvegicus
Database: Gene Ontology annotations
Description: A thiol-dependent isopeptidase activity that cleaves UFM1 from a target protein to which it is conjugated.
Identifier: GO:0071567
Synonyms: UFM1 hydrolase activity
Parent terms: is a cysteine-type peptidase activity; is a ubiquitin-like protein peptidase activity
Aspect: molecular function
Evidence codes: IBA biological aspect of ancestor; IEA electronic annotation; ISO sequence orthology; ISS sequence or structural similarity

Genes annotated directly (2):
- Ufsp1 (UFM1-specific peptidase 1): enables, IEA
- Ufsp2 (UFM1-specific peptidase 2): enables, ISS; IBA; IEA; ISO
